Organism: Homo sapiens
Source: Harmonizome dataset GWAS Catalog SNP-Phenotype Associations
Set type: phenotype
Association: gene-phenotype associations by manual GWAS curation
Measurement: genetic association by data aggregation from genome-wide association and other genetic association studies

Genes (9):
HSPA1L, TAP2, NOTCH4, BTNL2, NCR3, GTF2H4, TNXB, CFH, C3

Gene list: Complement C3 and C4 levels
Link: https://www.ebi.ac.uk/gwas/search?query=Complement C3 and C4 levels
